Organism: Homo sapiens
Source: miEAA, miRWalk GO mature

microRNAs (24):
hsa-miR-103a-3p, hsa-miR-10a-5p, hsa-miR-124-3p, hsa-miR-128-3p, hsa-miR-132-3p, hsa-miR-15a-5p, hsa-miR-16-5p, hsa-miR-17-3p, hsa-miR-181a-5p, hsa-miR-221-3p, hsa-miR-26a-5p, hsa-miR-26b-5p, hsa-miR-320a-3p, hsa-miR-324-3p, hsa-miR-335-5p, hsa-miR-378a-3p, hsa-miR-484, hsa-miR-615-3p, hsa-miR-628-3p, hsa-miR-7-5p, hsa-miR-744-5p, hsa-miR-92a-3p, hsa-miR-93-5p, hsa-miR-940

microRNA set: GO0060026 convergent extension
